Organism: Homo sapiens
Source: Gene Ontology annotations
Aspect: molecular function
Evidence codes: EXP inferred from experiment; IBA biological aspect of ancestor; IDA direct assay; IEA electronic annotation

Genes annotated directly (2):
- SLC23A1 (solute carrier family 23 member 1): enables, IDA PMID:10556483; EXP PMID:10556521; IDA PMID:10631088; IDA PMID:11895172; 4 more
- SLC23A2 (solute carrier family 23 member 2): enables, IDA PMID:10471399; IDA PMID:10631088; IDA PMID:15993839; IBA; 1 more

Shown not to apply (1):
- SLC23A1 : enables, IDA PMID:10556483

GO term: L-ascorbate:sodium symporter activity
Enables the transfer of a solute or solutes from one side of a membrane to the other according to the reaction: L-ascorbate(out) + Na+(out) = L-ascorbate(in) + Na+(in).
Identifier: GO:0008520
Parent terms: is a organic acid:sodium symporter activity; is a carbohydrate:monoatomic cation symporter activity; is a monosaccharide transmembrane transporter activity; is a carboxylic acid transmembrane transporter activity
